# Coagulation

Organism: Homo sapiens
Source: SMPDB, Enrichment Map gene sets

Genes (20):
GGCX, F3, FGG, FGA, F13A1, F5, F2, F10, PLAT, F9, F13B, COL1A1, VKORC1, F7, FGB, KLKB1, PLG, F12, F11, F8

Identifier: SMP0000586
